Set: myotube cell development
Species: Danio rerio
Database: FishEnrichr library Phenotype GeneRIF
Set type: genes linked to the term through PubMed papers that mention both

Genes (11):
pax7a, hspb7, cyp26b1, smyd1a, tpm3, pax7b, dyrk2, qkia, tpcn2, mymk, stac3
